# nucleotide biosynthetic process

Organism: Mus musculus
Source: miEAA, miRPathDB GO Biological process mature

microRNAs (5):
- mmu-miR-1936
- mmu-miR-151-5p
- mmu-miR-5110
- mmu-miR-687
- mmu-miR-697
